Organism: Homo sapiens
Source: Harmonizome dataset COSMIC Cell Line Gene Mutation Profiles
Set type: cell line
Association: gene-cell line associations by mutation of gene in cell line
Measurement: gene mutation by data aggregation

Genes (229):
ABCA10, ABCA3, ABCA7, ABCC4, ABCC9, ADCY3, ADGB, ADGRE4P, ADGRV1, AFDN, AGFG2, AKR1B15, AKR1C1, AMPD2, ANKHD1, ANKHD1-EIF4EBP3, ANKRD36, ARID1A, ARRDC3, ASPHD1, ATP13A2, ATP2A3, AUNIP, AVPR1A, AXIN1,
B9D1, BLTP2, BMP1, BSN, C1GALT1, CALML4, CAPNS1, CASD1, CCDC144A, CCDC150, CCL7, CDH18, CDK8, CDYL, CFAP100, CFHR3, CKAP5, COX19, CUBN, CYC1, CYP4B1, CYP4X1, CYYR1, DDR1, DIP2B,
DLX2, DMBX1, DMXL2, DNAH10, DNAH14, DNAH2, DPP4, DRC1, DSP, DSTYK, DZIP3, ECPAS, EEF1D, ENPEP, ERI3, ERMP1, F7, FAHD2A, FAM47C, FAM90A1, FAT4, FCGBP, FCGR1BP, FHAD1, FHL3,
FIGNL1, FKBP10, FLG2, FMN2, FNBP1L, FNTB, FSD2, FYCO1, G6PD, GAL3ST1, GALNT14, GARRE1, GBP6, GIMAP6, GLIS2, GP2, GPR162, GPR180, GPRC5A, GRAP, HS3ST2, HSF5, IBA57, IFRD2, IGSF10,
IL18R1, IL1R2, ING4, INHBA, ITLN2, KANSL3, KCNJ12, KRT37, KRT40, KRT74, KRT80, KRTAP5-2, KRTAP9-1, LAMA2, LAMA3, LBP, LCT, LENG8, LHX2, LMNTD1, LSS, LY75, MAML2, MAP3K11, MAP4,
MARK4, MCRS1, MDH2, MEAK7, MEGF8, MEI1, MFAP4, MICB, MROH2B, MTMR8, MUC4, MYLK, MYOCD, NIF3L1, NLRP4, NLRP5, NOTCH3, NOTUM, NUP133, OGFRL1, OR10G2, OR2L1P, OR2T3, OR4F15, OR4F6,
OR4K15, OR8H3, OTOG, PCDHGB1, PCNX3, PHF3, PIP5K1C, PLA2R1, PLAAT5, PLIN1, PLIN4, PLPP5, PNMA8B, POLG, PPFIBP1, PPP1R15A, PRDX6, PRMT9, PSD3, PTEN, PTPN18, PTPRG, PTPRT, QRFPR, QTRT2,
RDH12, RECK, RFX4, RHCG, RIOK2, RP1L1, RRP9, SAMD3, SEMA3G, SEMA4F, SERPINA3, SERPINI2, SIPA1L3, SLC15A3, SLC16A7, SLC47A2, SLF1, SLFN5, SPEG, SPIRE2, SRRM1, ST6GALNAC5, STK11IP, SUN1, SYNPO2L,
SZT2, TBX1, TEX15, TIE1, TMEM255B, TNPO1, TNXB, TP53, TPTE, TSEN34, TSHZ1, TSPYL5, TTN, UBR4, UNC5C, UQCRB, USP24, USP36, USP42, WDR19, WDR64, ZFYVE19, ZNF3, ZNF501, ZNF534,
ZNF550, ZNF648, ZNF860, ZSCAN5C

Gene list: D-263MG
